Organism: Xenopus laevis
Source: Gene Ontology annotations
Aspect: biological process
Evidence codes: IEA electronic annotation

Genes annotated directly: acts upstream of or within, IEA (29):
- ackr3.L (atypical chemokine receptor 3 L homeolog)
- ackr3.S (atypical chemokine receptor 3 S homeolog)
- ackr4.L (atypical chemokine receptor 4 L homeolog)
- c5ar1.L (complement C5a receptor 1 L homeolog)
- c5ar1.S (complement C5a receptor 1 S homeolog)
- ccr2.L (chemokine (C-C motif) receptor 2 L homeolog)
- ccr3.L (chemokine (C-C motif) receptor 3 L homeolog)
- ccr7.L (C-C motif chemokine receptor 7 L homeolog)
- ccr7.S (C-C motif chemokine receptor 7 S homeolog)
- cxcl10.L (C-X-C motif chemokine ligand 10 L homeolog)
- cxcl10.S (C-X-C motif chemokine ligand 10 S homeolog)
- cxcl12.L (C-X-C motif chemokine ligand 12 L homeolog)
- cxcl12.S (C-X-C motif chemokine ligand 12 S homeolog)
- cxcl13.L (C-X-C motif chemokine ligand 13 L homeolog)
- cxcl2.S (C-X-C motif chemokine ligand 2 S homeolog)
- cxcl8a.2.L (C-X-C motif chemokine ligand 8a gene 2 L homeolog)
- cxcl8a.2.S (C-X-C motif chemokine ligand 8a gene 2 S homeolog)
- cxcl8a.L (C-X-C motif chemokine ligand 8a gene 1 L homeolog)
- cxcl8a.S (C-X-C motif chemokine ligand 8a gene 1 S homeolog)
- cxcl8b.2.L (C-X-C motif chemokine ligand 8b gene 2 L homeolog)
- cxcl8b.S (C-X-C motif chemokine ligand 8b gene 1 S homeolog)
- cxcr1.L (C-X-C motif chemokine receptor 1 L homeolog)
- cxcr1.S (C-X-C motif chemokine receptor 1 S homeolog)
- cxcr4.L (C-X-C motif chemokine receptor 4 L homeolog)
- cxcr4.S (C-X-C motif chemokine receptor 4 S homeolog)
- immp2l.L (inner mitochondrial membrane peptidase subunit 2 L homeolog)
- ptafr.L (platelet activating factor receptor L homeolog)
- ptafr.S (platelet activating factor receptor S homeolog)
- xcr1.L (chemokine (C motif) receptor 1 L homeolog)

Further genes annotated to more specific terms (5):
plxna3.L pikfyve.L ephb1.S plxna4.L plxna4.S

GO term: chemotaxis
The directed movement of a motile cell or organism, or the directed growth of a cell guided by a specific chemical concentration gradient. Movement may be towards a higher concentration (positive chemotaxis) or towards a lower concentration (negative chemotaxis).
Identifier: GO:0006935
Synonyms: taxis in response to chemical stimulus
Parent terms: is a taxis; part of response to chemical
Child terms with annotated genes: negative chemotaxis (3); cell chemotaxis (3)
